Transcription factor: TSHZ2 (teashirt zinc finger homeobox 2)
Species: Homo sapiens
Database: ChEA3 tissue library, hematopoietic
Content: genes co-expressed with the factor in samples of this tissue

Co-expressed genes (300):
SLC19A3 CHST9 MTCO1P56 SAG RP11-529A4.5 NR1I3 STEEP1 AC068135.1 RP11-22C11.1 MTCO3P41 RP11-284L19.1 RP11-715G15.2 CTA-444M12.3 AC098592.7 RP11-286N22.8 PPARGC1A MIOXP1 CHCHD3P2 PTPN3 SPDYE5 XX-FW81066F1.2 TLCD2 RP11-240G22.1 CFAP221 CCDC34P1
RIMS2 SSTR2 SUMF1 ADAMTS4 IGHVII-30-43 EVI5 FAM110D CFAP74 PCDHA4 GOLGA2P1 RP11-351E7.2 GPR19 CA5A MGAT4C PRDX4P1 ZNF554 OR5H14 MTCO3P45 RPAP2 FGF13 DACT3 RP11-227H4.1 PKNOX1 SCD5 RP11-577N1.2
PDE4C UGGT2 EML1 HTN1 SRRM4 ZNF793 PPP5D1P SLC35E3 OPA3 PLD5 GREB1 FITM2 ZNF382 TBX22 CYP4F11 FAM221A SERPINA10 FOXN1 PLPP2 AMN1 TCF23 NME7 HAMP SHISA9 ZNF19
PLA2G4C PCDHB1 TSPAN10 MOBP TOGARAM1 SLC46A1 ADAMTSL3 LRRC74B STK3 SH2D3A ZNF519 NEBL SHISAL2A DSG3 PCDHGA8 GSTT4 RAB36 TRIM73 RP11-111M22.2 ZNF385C ANKS4B ZNF471 GDA WTIP RP11-195C7.3
MOGAT3 CHST6 RP11-124L9.1 NUGGC MIPOL1 C2orf81 MOCS3 KCNH6 RP11-536C10.3 C4orf36 AACS SYTL2 SCN3B INTU MPV17L NMBR RFTN2 ETFBKMT RPS6KL1 USHBP1 BCAS4 DRAXIN FBXO27 C8orf34 AC073065.3
LRTOMT BMPR1A SEC14L6 ACOT11 ZFP14 ZNF713 MPLKIP FRK ZBTB8B ADCY2 EYA4 SLC26A11 ANKS1B CYP3A5 PCDHA10 NALCN KCNJ5 KCNV1 EFCAB12 LYPD5 HAP1 NPFFR1 CREG2 WDPCP C5AR2
DAPK2 ARHGAP28 BEND2 DAAM2 CTD-2014N11.2 KLRD1 ZNF571 FBLIM1 CNKSR3 KB-1980E6.2 RP11-58E21.1 MS4A10 CA6 SULT2A1 ZNF383 HMGN2P46 LIPG SLC14A2 OPHN1 CYP2B6 MDS2 SLC1A2 CFAP251 SYNE4 RP11-333E13.4
RP11-382D8.5 DNAL1 KIFC3 COMMD4 TACC2 MYO15A SLC51A NLRP13 NANOG ZNF843 FAM228B TSLIG3C ATCAY TNFRSF19 ARMC9 TEX9 AC156455.2 CDKL5 CACNA1A UPK1B EMP2 ZNF774 TMEM207 KSR2 ADGRF1
CPT1C DENND2C SLC30A4 CYP2C9 MYORG ITIH5 USP44 STAC2 KIAA1328 LTO1 SYNPO2L DMD GIN1 PLEKHA1 RP11-241F15.9 RP1-296G17.3 ZNF556 CHST12 RERG DISP2 CCDC90B TNFRSF9 GPR83 HS3ST1 RP5-1000K24.2
CDH7 MAST1 TMEM266 DNAH7 CTRC CCDC30 HSD17B2 IZUMO2 CNDP1 GEMIN6 CFAP92 P2RX5-TAX1BP3 GLB1L3 KATNBL1 FBXO48 RP11-229P13.2 ZNF429 GJC1 OPRD1 SLC47A1 AC008072.1 NOPCHAP1 MALL SPATA6L TMEM167B
ATP6V0D2 TLR7 RP11-402K9.1 KANK3 RBM22P2 IYD ZNF70 SLC36A2 IDO2 DMWD STRA6 SLC28A2 RP11-820K3.3 GSDMA C2orf92 ARPIN MARVELD3 APBA3 CYP1A2 GTF2IRD1 OR10J8P LRMDA RP11-730A19.5 TYRO3 UGT8
TIPE3 SLFN12L CMC2 ZNF568 RP11-347C12.3 USP8 GGT6 BEAN1 SBK1 OR7D2 TRABD2A ZNF483 TMEM134 GPX2 PTK6 ADGRG2 CYP27C1 TMEM212 PROSER3 SPPL2A TRIM72 TPH2 TMEM192 SPIRE2 HNRNPA1P54
